Phenotype: resistance to chemicals: absent (sodium arsenite)
Species: Saccharomyces cerevisiae S288C
Database: Saccharomyces Genome Database phenotype annotations
Parent terms: is a resistance to chemicals: absent

Genes whose perturbation gives this phenotype (1):
- HOG1 (mitogen-activated protein kinase HOG1): null, classical genetics PMID:31772124; reduction of function, classical genetics PMID:31772124
